Southampton virus (serotype 3): curated Gene Ontology annotations
Source: UniProt-GOA
Evidence codes: EXP inferred from experiment; ISS sequence or structural similarity

ribonucleoside triphosphate phosphatase activity (molecular function, GO:0017111)
- ORF1 (Genome polyprotein): enables, EXP PMID:11160659

host cell Golgi membrane (cellular component, GO:0044178)
- ORF1: located in, ISS

host cell cytoplasm (cellular component, GO:0030430)
- ORF2 (Capsid protein VP1): located in, ISS

host cell endoplasmic reticulum membrane (cellular component, GO:0044167)
- ORF1: located in, ISS
